# central precocious puberty

Organism: Rattus norvegicus
Source: Rat Genome Database disease ontology annotations
Evidence codes: ISO sequence orthology

An endocrine system disease characterized by early activation of the hypothalamic-pituitary-gonadal axis resulting in development of secondary sexual characteristics before the age of 8 years in girls and 9 years in boys.

Genes annotated directly (1):
- Dlk1 (delta like non-canonical Notch ligand 1): ISO from ClinVar

Further genes annotated to more specific terms (2):
- Kiss1r (KISS1 receptor)
- Mkrn3 (makorin, ring finger protein, 3)

Identifier: DOID:0112308
Synonyms: gonadotropin-dependant precocious puberty
Parent terms: is a Precocious Puberty
Child terms with annotated genes: central precocious puberty 2 (1); central precocious puberty 1 (1)
